decreased protein localization to cell cortex of non-growing cell tip
Schizosaccharomyces pombe, PomBase single-locus phenotype annotations

A cell phenotype observed in the vegetative growth phase of the life cycle in which the localization of a protein to the cell cortex of a non-growing cell tip is decreased.

Identifier: FYPO:0007709
Synonyms: decreased protein localisation to cell cortex of non-growing cell tip; decreased protein localization to cell cortex of new non-growing cell tip; decreased protein localization to cell cortex of non-growing cell end; decreased protein localization to cell cortex of non-growing cell tip during vegetative growth; decreased protein localization to non-growing cell tip cortex; reduced protein localization to cell cortex of non-growing cell tip
Parent terms: is a abnormal protein localization to cell tip during vegetative growth

Genes whose perturbation gives this phenotype (1):
- fic1 (contractile ring-membrane anchor Fic1): fic1delta (deletion, microscopy) PMID:23093943
